Organism: Mus musculus
Source: PanglaoDB
Organ: Immune system
Germ layer: Mesoderm

Canonical markers (61):
Ace, Acp5, Adgre1, Ar, Ccr2, Cd14, Cd163, Cd33, Cd40, Cd44, Cd48, Cd7, Cd86, Clec12a, Clec7a, Cmklr1, Csf1r, Csf3r, Cx3cr1, Cxcl10, Cxcr4, Dysf, Fcgr2b, Fn1, Fut4,
Ghsr, Hck, Ido1, Ifi211, Ifit1, Ifit3, Ifitm3, Il1rn, Irf7, Itgal, Itgam, Itgax, Ly6c1, Ly6c2, Ly6g, Mefv, Mgmt, Mrc1, Psap, Mx1, Padi4, Pecam1, Plscr1, Prtn3, Ptprc,
Rgs1, S100a4, S100a8, S100a9, Sele, Sell, Spn, Tet2, Tlr4, Tnfrsf14, Vcan

Other markers (27):
Ccl3, Cd68, Cebpb, Cfp, Fgl2, Icam1, Ifi30, Il1b, Lst1, Lta4h, Ly6e, Lyn, Lyst, Ms4a7, Naaa, Nfkbiz, Pilra, Plau, Pycard, Rgs2, Rhoc, Cd36, Spi1, Tnf, Tnfsf10,
Tymp, Zfp36l2

Cell type: Monocytes
